Organism: Bos taurus
Source: Gene Ontology annotations
Aspect: cellular component
Evidence codes: IEA electronic annotation; ISS sequence or structural similarity

Genes annotated directly (3):
- DMTN (dematin actin binding protein): located in, ISS; IEA
- NDRG4 (NDRG family member 4): located in, IEA
- POPDC1 (popeye domain cAMP effector 1): located in, IEA

Further genes annotated to more specific terms (219):
A0AAF6YHR7, ABCA7, ABCG2, ADAM17, ADCY3, ADGRV1, AIF1, AIF1L, AKAP5, AMN, ANK3, ANTXR1, APC2, APPL2, AQP1, ARF6, ARHGEF2, ARL13A, ARL6, ARPC1A, ARPC2, ATP6AP2, ATP6V0A4, B4GALT1, BBIP1,
BBS1, BBS2, BBS4, BBS5, BBS9, BMX, C2CD5, CD36, CD44, CDC42, CDHR1, CDHR2, CFL1, CIB1, CIB2, CIB3, CLCN2, CLTRN, CNGA2, CNGA4, CNGB1, CNTNAP2, CUBN, CYBRD1, DAGLA,
DLC1, DPP4, DRD1, DRD2, DRD5, E1BHC0, EFCAB7, EGFR, EHD1, EPB41L5, EPHA2, EPS15, EPS8, EPS8L2, EPS8L3, ERBB2, EVC, EVC2, EZR, F1MHU6, FAM107A, FAP, FFAR4, FZD9, GABRA1,
GABRA2, GABRA3, GABRA4, GABRA5, GABRA6, GABRG1, GABRG2, GAP43, GNA12, GNA13, GNAT1, GNAT2, GNAT3, GPER1, GPR157, GPR161, GPR37L1, GPR88, GRIA1, GRK2, GUCA1A, GUCY2D, ICAM5, INPP5K, ITGA3,
ITGA5, ITGB1, ITGB3, JCAD, KANK1, KCNA2, KCNB1, KCNC1, KCNC3, KCNN4, LAMP5, LIMA1, LOC132344293, LRP2, MACF1, MC4R, MCHR1, MICALL1, MOSMO, MPP2, MSN, MTMR9, MTSS2, MXRA8, MYO10,
MYO1C, MYO1D, MYO6, NCKAP1, NHERF1, NME1, PACSIN1, PAK1, PALM, PDE6A, PDE6B, PDE6C, PDE6D, PDE6G, PDE6H, PDXP, PDZK1, PIP5K1A, PKD2, PKD2L1, PKHD1L1, PLA2G4F, PLCG1, PLCG2, PLD2,
PLEK, PLEK2, PLEKHA1, PLEKHO1, PLXND1, PODXL, PPP1R9B, PRCD, PROM1, PROM2, PSD, PSD2, PSD3, PSD4, PTCH1, PTPRH, PTPRJ, RAB25, RAB40B, RAC1, RAP2A, RASGRP2, RDH8, RHO, RHOA,
RIGI, RIPOR2, ROBO2, SCNN1A, SEPTIN2, SGCE, SH3BGRL3, SH3YL1, SHISA8, SHISA9, SLC17A4, SLC20A2, SLC28A3, SLC34A3, SLC3A1, SLC6A19, SLC6A6, SLC75A1, SLC7A11, SLC7A9, SLC9A3, SMO, SNAP29, SPRY2, SPRY4,
SPTBN1, SRC, SSTR3, STX4, SYNE2, SYNJ2, TBC1D10C, TESC, THEM4, TMEM17, TMEM231, TRPC2, TRPM6, TRPV1, UMOD, USH2A, UTRN, VASP, WWC1

GO term: cell projection membrane
The portion of the plasma membrane surrounding a plasma membrane bounded cell surface projection.
Identifier: GO:0031253
Parent terms: is a plasma membrane region; part of plasma membrane bounded cell projection
Child terms with annotated genes: lamellipodium membrane (18); uropod membrane (1); pseudopodium membrane (2); brush border membrane (28); filopodium membrane (11); microvillus membrane (12); ruffle membrane (64); neuron projection membrane (36); muscle cell projection membrane (3); ciliary membrane (59)
